# ribose-5-phosphate isomerase activity

Organism: Candida tropicalis MYA-3404
Source: Gene Ontology annotations
Aspect: molecular function
Evidence codes: IEA electronic annotation

Catalysis of the reaction: aldehydo-D-ribose 5-phosphate = D-ribulose 5-phosphate.

Genes annotated directly (1):
- RKI1 (ribose-5-phosphate isomerase): enables, IEA

Identifier: GO:0004751
Synonyms: 5-phosphoribose isomerase activity; D-ribose 5-phosphate isomerase activity; D-ribose-5-phosphate aldose-ketose-isomerase activity; D-ribose-5-phosphate ketol-isomerase activity; pentose phosphate isomerase (PPI); phosphopentoseisomerase activity
Parent terms: is a intramolecular oxidoreductase activity, interconverting aldoses and ketoses
